Organism: Homo sapiens
Source: ChEA3 tissue library, osteoblast
Content: genes co-expressed with the factor in samples of this tissue

Co-expressed genes (300):
ZNF414, NAA80, PTOV1, RAB34, C1orf35, UCKL1, NAT14, NDUFV1, OTUB1, NOL12, COPS6, SF3A2, MRPS2, RBM42, HSPBP1, SAP30BP, PMM1, DHPS, MRPL38, MED16, RTL8A, SELENOO, COASY, GPS1, NCBP2AS2,
MRPS34, GTF2H4, ATP5F1D, TSEN54, TUFM, BCS1L, DCAF15, WDR18, ERAL1, CSNK2B, DNTTIP1, MED19, TRMT1, PPP5C, HSF1, EMC8, NPRL2, LCE1F, SDR39U1, MRPL4, H1-10, NXT1, RNF126, SPATC1L, PEX14,
CCDC106, PCBP2, DCTN2, SUGP1, PRKD2, ARAF, NOC4L, ILKAP, CPTP, UQCRFS1P1, C1orf159, MRPL2, NUBP2, HMCES, EIF2B4, SAMD10, PIN1, STX5, ACD, PRPF31, VPS28, SHKBP1, PIM2, PSMC5, TECR,
CUEDC2, NELFCD, RPUSD3, UCK1, PMF1, RALY, VPS72, EIF3G, TMEM222, ETV4, PHB2, LSM4, MRPL10, LGALS1, GALK1, CDT1, RPSA, PMPCA, PRELID1, WRAP53, TREX1, H2AX, SLC25A19, NCAPH2, RPS16,
IRF3, MRPL12, MANBAL, TUBG1, TACO1, INO80E, KCNAB3, BCL2L12, FOXP4, MCAT, DYNLRB1, TARBP2, PEX39, RPS15, KPTN, RPL7A, RPL18, POC1A, HAUS5, NOP56, SNRPB, APEX2, RPL28, NUDC, PDLIM4,
YDJC, JAGN1, NSFL1C, GRK6, DCTN3, NSUN5, ZFYVE19, SNU13, ERVK3-1, METTL1, AAMP, PDF, CFAP119, GSTP1, UBE2J2, MRPL58, TSFM, STOX1, RPS6KB2, FLAD1, RNASEH2A, SARS2, SLC25A1, UBE2I, RANGAP1,
KCTD17, NOSIP, GPSM3, SLC39A3, SPATA33, TOE1, FN3KRP, CLPP, FSD1, GEMIN7, ECHS1, TOR2A, EXOSC5, MRPL43, SH3BP1, CDK5RAP1, DDX56, MYG1, PTGES2, DCTPP1, XRCC3, MTX1, PHB1, RPLP2, RNF5,
RPL13, FAHD2A, PRDX2, RPIA, ATP5MC2, RFC5, TK1, DOHH, TRAIP, SMARCB1, CUTA, MAP4K2, RPA2, TMSB10, MVB12A, PSME1, FAHD2B, MTCH1, TEDC2, ARRB2, PHKG2, NRGN, UQCRC1, RPS14, CHCHD2,
AURKB, RAE1, SUPT4H1, BANF1, VPS25, PIH1D1, PMF1-BGLAP, RFC2, C6orf136, USP18, ZNHIT2, PDRG1, DYNC2I2, ATP5MC1, MAD2L2, PSMC3, GTF3C5, RABGGTA, RUVBL1, PSMF1, TEDC1, ETNK2, TIMM17B, ELP5, CCDC12,
KLF16, ADISSP, NAA10, RPS6KA1, REEP2, RPL8, CCDC137, RNF25, EXOSC2, IDH3B, CDC20, TELO2, B3GNT3, DHRS11, NIF3L1, DDX39A, IDH3G, UBE2C, TRIR, CIB2, MRPL49, ABT1, ANAPC7, SIPA1, BORCS8-MEF2B,
MED25, GOT2, MAEA, PTMS, MAP3K11, GPX1P1, TMEM186, AP2S1, CNOT3, UBL7, TIMM50, CCDC71, RPL19, NECAB3, SGF29, COPE, PSMD13, TXN2, TRAPPC1, PHF19, STUB1, U2AF2, MRM3, UBE2S, GTPBP6,
MCRS1, PQBP1, YJU2, PLEK2, UBE2SP2, NME2, POLA2, KLHDC4, EEFSEC, LSM2, RPS5, SLC25A5, MRPL28, ALYREF, IFI35, OGG1, PRMT1, NHP2, DRG2, TUSC2, SPINT1, RANBP1, RPL36, CD320, MTG1

Transcription factor: ZNF628 (zinc finger protein 628)
